GO term: protein secretion
Species: Sus scrofa
Database: Gene Ontology annotations
Description: The controlled release of proteins from a cell.
Identifier: GO:0009306
Parent terms: is a protein transport; is a secretion by cell; is a establishment of protein localization to extracellular region; is a protein localization to extracellular region
Child terms with annotated genes: renin secretion into blood stream (1); insulin secretion (16); secretion of lysosomal enzymes (1); Wnt protein secretion (2); prolactin secretion (1)
Aspect: biological process
Evidence codes: IBA biological aspect of ancestor; IEA electronic annotation; ISS sequence or structural similarity

Genes annotated directly (2):
- MTTP (microsomal triglyceride transfer protein): involved in, IEA; ISS
- GPLD1 (glycosylphosphatidylinositol specific phospholipase D1): involved in, IBA; IEA

Genes annotated directly: involved in, IBA (10):
MON1A, A0A286ZMY0, MIA2, TVP23A, MIA3, LOC100519023, SVBP, TANGO6, TMEM167A, TANGO2

Genes annotated directly: involved in, IEA (11):
- ABCA1 (ATP binding cassette subfamily A member 1)
- CAVIN1 (caveolae associated protein 1)
- CRLF1 (cytokine receptor like factor 1)
- ERP29 (endoplasmic reticulum protein 29)
- FGG (fibrinogen gamma chain)
- GSDMD (gasdermin D)
- NFKBIZ (NFKB inhibitor zeta)
- PRF1 (perforin 1)
- RAB27A (RAB27A, member RAS oncogene family)
- RCN3 (reticulocalbin 3)
- SEL1L (SEL1L adaptor subunit of ERAD E3 ubiquitin ligase)

Further genes annotated to more specific terms (21):
- ADCYAP1 (adenylate cyclase activating polypeptide 1)
- CPLX1 (complexin 1)
- CPLX3 (complexin 3)
- EDNRB (endothelin receptor type B)
- FAM3B (FAM3 metabolism regulating signaling molecule B)
- FSHB (follicle stimulating hormone subunit beta)
- FSHR (follicle stimulating hormone receptor)
- HNF1A (HNF1 homeobox A)
- HNF1B (HNF1 homeobox B)
- MAFA (MAF bZIP transcription factor A)
- NAGPA (N-acetylglucosamine-1-phosphodiester alpha-N-acetylglucosaminidase)
- PORCN (porcupine O-acyltransferase)
- PTPRN (protein tyrosine phosphatase receptor type N)
- PTPRN2 (protein tyrosine phosphatase receptor type N2)
- RAB11FIP2 (RAB11 family interacting protein 2)
- RAB3A (RAB3A, member RAS oncogene family)
- SLC30A8 (solute carrier family 30 member 8)
- SNAPIN (SNAP associated protein)
- SNX19 (sorting nexin 19)
- VIP (vasoactive intestinal peptide)
- WLS (Wnt ligand secretion mediator)
